# regulation of granulocyte macrophage colony-stimulating factor production

Organism: Homo sapiens
Source: Harmonizome dataset GO Biological Process Annotations
Set type: biological process
Association: gene-biological process associations from curated gene annotations
Measurement: association by literature curation

Any process that modulates the frequency, rate, or extent of granulocyte macrophage colony-stimulating factor production. (Gene Ontology, GO_0032645)

Genes (13):
- CD80 (CD80 molecule)
- FCER1A (Fc epsilon receptor Ia)
- IL12B (interleukin 12B)
- IL17F (interleukin 17F)
- IL18 (interleukin 18)
- IL1B (interleukin 1 beta)
- IL23A (interleukin 23 subunit alpha)
- IL23R (interleukin 23 receptor)
- ISL1 (ISL LIM homeobox 1)
- PAEP (progestagen associated endometrial protein)
- RIGI (RNA sensor RIG-I)
- SYK (spleen associated tyrosine kinase)
- TLR9 (toll like receptor 9)

Link: http://amigo.geneontology.org/amigo/term/GO:0032645
